Organism: Homo sapiens
Source: Harmonizome dataset GO Molecular Function Annotations 2015
Set type: molecular function

Genes (34):
ABO, B3GALNT1, B3GALNT2, B4GALNT1, B4GALNT2, B4GALNT3, B4GALNT4, C1GALT1C1, CHPF, CHPF2, CHSY1, CHSY3, CSGALNACT1, CSGALNACT2, EXTL2, GALNT1, GALNT10, GALNT11, GALNT12, GALNT13, GALNT14, GALNT15, GALNT16, GALNT17, GALNT18,
GALNT2, GALNT3, GALNT5, GALNT6, GALNT7, GALNT8, GALNT9, GALNTL6, GBGT1

Set: acetylgalactosaminyltransferase activity
Catalysis of the transfer of an N-acetylgalactosaminyl residue from UDP-N-acetyl-galactosamine to an oligosaccharide. (Gene Ontology, GO_0008376)
Link: http://amigo.geneontology.org/amigo/term/GO:0008376
